# PMC10319804-41467 2023 38747 MOESM6 ESM.xlsx-MNA Circs Up-Gene Name

Organism: Homo sapiens
Source: Enrichr library Rummagene signatures
Set type: gene sets mined from supplementary tables of open-access papers
Resource: https://rummagene.com/

Labelled up (22):
- ADAM22 (ADAM metallopeptidase domain 22)
- ADGRA3 (adhesion G protein-coupled receptor A3)
- ANKRD26 (ankyrin repeat domain 26)
- BAZ1A (bromodomain adjacent to zinc finger domain 1A)
- CCNB1 (cyclin B1)
- CEP43 (centrosomal protein 43)
- CEP57 (centrosomal protein 57)
- COCH (cochlin)
- DDX1 (DEAD-box helicase 1)
- DEPDC1B (DEP domain containing 1B)
- FGD4 (FYVE, RhoGEF and PH domain containing 4)
- KIF15 (kinesin family member 15)
- MAN1A2 (mannosidase alpha class 1A member 2)
- MDN1 (midasin AAA ATPase 1)
- NBAS (NBAS subunit of NRZ tethering complex)
- NEIL3 (nei like DNA glycosylase 3)
- NFIB (nuclear factor I B)
- NRIP1 (nuclear receptor interacting protein 1)
- PRSS12 (serine protease 12)
- SKA3 (spindle and kinetochore associated complex subunit 3)
- SLCO5A1 (solute carrier organic anion transporter family member 5A1)
- SLIT3 (slit guidance ligand 3)

Study: PMC10319804
